Human papillomavirus E2 transactivator messenger RNA (HPV E2 mRNA)
Therapeutic Target Database, discontinued target

Gene: HPV E2 mRNA
Synonyms: Regulatory protein E2 (mRNA)
Class: mRNA target
Function: A dimer of E2 interacts with a dimer of E1 in order to improve specificity of E1 DNA binding activity. Once the complex recognizes and binds DNA at specific sites, the E2 dimer is removed from DNA. E2 also regulates viral transcription through binding to the E2RE response element (5'-ACCNNNNNNGGT-3') present in multiple copies in the regulatory regions of the viral genome. Activates or represses transcription depending on E2RE's position with regards to proximal promoter elements including the TATA-box. Repression occurs by sterically hindering the assembly of the transcription initiation complex. Plays a role in the initiation of viral DNA replication.

Drugs by highest clinical status
Discontinued in Phase 2: ISIS 2105
